Organism: Homo sapiens
Source: Enrichr library IDG Drug Targets 2022
Set type: protein targets of a drug or compound
Resource: https://drugcentral.org/

Genes (15):
ADRA1A, ADRA1B, ADRA1D, DRD1, DRD2, DRD3, DRD4, DRD5, HRH1, HTR2A, HTR2B, HTR2C, HTR6, KCNK9, TAAR1

Set: Clorotepine
